maternal behavior
Homo sapiens, miEAA, miRPathDB GO Biological process mature

microRNAs (4):
hsa-miR-4272, hsa-miR-6074, hsa-miR-494-5p, hsa-miR-155-3p
